# lipophagy

Organism: Bos taurus
Source: Gene Ontology annotations
Aspect: biological process
Evidence codes: IEA electronic annotation; ISS sequence or structural similarity

The selective degradation of lipid droplets by macroautophagy.

Genes annotated directly (3):
- SPART (spartin): involved in, ISS; IEA
- PDZD8 (PDZ domain containing 8): involved in, IEA
- RAB7A (RAB7A, member RAS oncogene family): involved in, ISS

Identifier: GO:0061724
Parent terms: is a macroautophagy
